Gene list: SARS-CoV perturbation; Up Genes from GEN3VA; Human bronchial epithelial 2B4 cells; Accession: GSE17400 Platform: GPL570; Entry 1
Species: Homo sapiens
Database: Enrichr library COVID-19 Related Gene Sets 2021
Study: GSE17400
Set type: gene sets from coronavirus studies: infection signatures, host interactors and screen hits
Resource: https://maayanlab.cloud/covid19/

Genes (222):
EGR4, KIF14, RAMP2, GRIK4, NCAPG, PTTG1, LRGUK, ID1, CDKN2C, FUT5, HMMR, NUDT1, OAS1, CXCL11, RNF182, MASTL, SACK1D, KIF2C, FGFR3, MAD2L1, STATH, SPC25, DLGAP5, PLK1, HAMP,
SPAG5, ZNF439, PCK1, PLAT, SSTR5, OASL, PIM3, TNFAIP3, RARRES2, FBLN2, SPATA21, CAPN14, CCL27, CCNB1, BCL3, TOP2A, LMNB1, CYP1B1, RRM2, ASB17, NUPR1, COL9A3, HOXC12, RACGAP1, IFITM3,
RGN, SERPINH1, IER2, CDC20, FGF3, BFSP1, INPP1, ERRFI1, FAM170B, IFIT2, CDKN3, OMP, IGLL1, BUB1B, BIN2, HJURP, TRPM2, SAPCD2, HS3ST3A1, RCE1, BRDT, EGR1, CEP55, UBE2C, FOXM1,
DDIT4, GRK1, TRNP1, CPT1C, BCL2L10, CPA5, CCNB1IP1, GTSE1, NFE2, KRT3, CYS1, ASF1B, EGR2, NID1, KLHL15, MAP1S, IL33, IER5, NCAPH, JSRP1, BAMBI, JUN, IFIT3, RTN4RL1, ST8SIA5,
ZNF28, ASPM, KCNN4, IFITM1, SLC43A2, NCAPD2, L3MBTL4, NEK2, MKI67, TXNIP, ANKRD31, CMSS1, CDCA3, PRC1, STIL, ATP1A3, HLA-DMB, CDK1, ODC1, LY6H, LRRC42, KIF20A, POU1F1, LBX1, TCF15,
CKS2, NUSAP1, KRT17, USP18, ZNF205, SOX9, ERGIC1, AP1S1, JUNB, GGH, TK1, TPSD1, LMAN2L, B3GNT8, CST1, NEUROG3, TPX2, ERMN, EIF3E, FXYD2, DDX25, AURKA, ZFP36, FBL, TRPM5,
MSI1, BTBD2, DLST, COMP, KHDRBS3, FOS, ANKRD30B, TESC, RP1, TEX28, CXCL8, SHCBP1, ALDH3A1, PCSK9, NFIL3, HNRNPF, FAM185A, MDGA2, VMO1, HSCB, LBR, DEPDC1, FCAMR, PTX3, CASS4,
AKAP5, CCER1, PPP1R15A, PBK, CKAP2L, HSPB9, ZFP36L2, ANKRD13B, ATF3, NFKBIA, PTMS, KIF22, IER3, NFKB1, KIF11, PRKD2, IFIT1, RNF151, NAPSA, FLRT3, KATNA1, SLC22A1, SHISA6, PSRC1, CABP1,
CPNE2, LENG1, GAS2L3, GPR137C, TIPARP, PDGFRL, DUSP1, NOX3, EMD, CHTF18, CDH9, ACTN4, CTSZ, RND1, CTSV, KIF18A, CDCA2, XRCC1, NDC80, CHMP4B, RNF139, ANLN
